Charlevoix-Saguenay spastic ataxia
Mus musculus, Rat Genome Database disease ontology annotations

An autosomal recessive cerebellar ataxia that is characterized by early onset of cerebellar ataxia, pyramidal tract signs and peripheral neuropathy, has material basis in homozygous or compound heterozygous mutation in the gene encoding the sacsin protein on chromosome 13q12.

Identifier: DOID:0050946
Synonyms: ARSACS; autosomal recessive spastic ataxia of Charlevoix-Saguenay; SACS; SACS-RELATED CONDITION; spastic ataxia 6, autosomal recessive; spastic ataxia, Charlevoix-Saguenay type
Parent terms: is a autosomal recessive cerebellar ataxia; is a spastic ataxia
Evidence codes: IAGP association of genotype and phenotype; ISO sequence orthology

Genes annotated directly (3):
- Ankfy1 (ankyrin repeat and FYVE domain containing 1): IAGP from MouseDO
- Sacs (sacsin): IAGP from MouseDO; ISO from CTD; ISO from OMIM; 2 more
- Tgfbr1 (transforming growth factor, beta receptor I): ISO from ClinVar PMID:25326637
